TG(22:5(4Z,7Z,10Z,13Z,16Z)/24:0/20:4(8Z,11Z,14Z,17Z))
Homo sapiens, Harmonizome dataset HMDB Metabolites of Enzymes

Link: http://www.hmdb.ca/metabolites/HMDB54960
Set type: metabolite
Association: protein-metabolite associations by manual literature curation
Measurement: association by literature curation

Genes (34):
APOA1, APOA4, APOA5, APOB, APOC3, APOE, CD36, CEL, CES1, CETP, CPT1A, CPT1B, CPT2, DGAT1, DGAT2, LIPA, LIPC, LIPE, LIPF, LIPG, LPL, MGLL, MOGAT1, MOGAT2, MOGAT3,
MTTP, P4HB, PLB1, PNLIP, PNLIPRP1, PNLIPRP2, PNPLA3, PNPLA4, SLC27A1
